Organism: Mus musculus
Source: miEAA, miRPathDB GO Biological process mature

microRNAs (2):
- mmu-miR-509-5p
- mmu-miR-713

microRNA set: regulation of transcription from RNA polymerase II promoter in response to hypoxia
